# Stomach Diseases

Organism: Homo sapiens
Source: Enrichr library DisGeNET
Set type: genes associated with a disease
Resource: https://www.disgenet.org

Genes (29):
- SMOX (spermine oxidase)
- TLR1 (toll like receptor 1)
- IL32 (interleukin 32)
- ODC1 (ornithine decarboxylase 1)
- PLAAT1 (phospholipase A and acyltransferase 1)
- PTPN11 (protein tyrosine phosphatase non-receptor type 11)
- IFNG (interferon gamma)
- HGF (hepatocyte growth factor)
- MIR421 (microRNA 421)
- PTEN (phosphatase and tensin homolog)
- TLR4 (toll like receptor 4)
- TLR9 (toll like receptor 9)
- PTGS2 (prostaglandin-endoperoxide synthase 2)
- POLR1H (RNA polymerase I subunit H)
- CALCA (calcitonin related polypeptide alpha)
- AQP3 (aquaporin 3 (Gill blood group))
- ANXA1 (annexin A1)
- OGG1 (8-oxoguanine DNA glycosylase)
- TNF (tumor necrosis factor)
- VASP (vasodilator stimulated phosphoprotein)
- MIR210 (microRNA 210)
- CYP2C9 (cytochrome P450 family 2 subfamily C member 9)
- SPP1 (secreted phosphoprotein 1)
- MUC5AC (mucin 5AC, oligomeric mucus/gel-forming)
- SERPINE1 (serpin family E member 1)
- CXCL8 (C-X-C motif chemokine ligand 8)
- SERPINB2 (serpin family B member 2)
- S100A8 (S100 calcium binding protein A8)
- GCG (glucagon)
